PMC3515772-11481 2012 9409 MOESM1 ESM.xls-HAND Vs AD-Down-regulated Genes In HAND And AD
Homo sapiens, Enrichr library Rummagene signatures

Study: PMC3515772
Set type: gene sets mined from supplementary tables of open-access papers
Resource: https://rummagene.com/

Labelled down (275):
GAP43, RAB40AL, PRKAR1B, NAP1L2, PLXDC1, KCNS2, ELAVL4, NELL2, SH3GL2, ALDH5A1, CADPS2, TESPA1, CRYM, LRRN3, GDA, PARM1, CDH12, WIF1, SYNGR3, ENC1, NETO1, INA, GAD1, THY1, CAMK2G,
CCK, OPCML, HBB, TAFA1, PAK6, CX3CR1, TSPYL1, PRRT2, BUB1B-PAK6, NMNAT2, ATRNL1, CHN1, JAG2, RPH3A, FBXW7, ATCAY, IPCEF1, ANKRD28, RASGRF1, SV2B, TAC1, MYH10, ATP2B3, LRP8, ELMOD1,
GABRG2, CDC42, HS6ST3, SERINC3, ACTL6B, BBLN, CACNA2D3, HS6ST2, LNX1, ARNT, PAK1, ATP2B2, LDB2, NSG1, KRT222, DDX6, SST, RAB27B, NEGR1, MEF2C, AAK1, SSX2IP, RAB3A, GPR158, HPCAL4,
PCSK1, PDE4DIP, GRIN1, UBE3A, CSMD1, RBFOX1, CAPNS1, TSPAN13, PPP3CB, NRXN1, DLGAP2, TSPAN7, RAB6B, ST8SIA3, GRIA1, NAPB, KCNQ2, IDS, TAGLN3, STX1A, LZTS1, MAL2, CHGB, CELF2, CPLX2,
FGF13, CBLN2, FABP3, ATP2B1, GLRB, SYP, CAMK1D, NGEF, GABRA1, RAPH1, GRIA3, GDI2, CUX2, NEFH, PTPRN2, MLLT11, NRN1, GRIN2A, PRKCB, GABBR1, ATP6V1A, PCSK2, SV2A, ARPP21, NPTX1,
PTPN5, ANKH, ATRX, SYT4, CELF5, SHISAL1, PDP1, NRSN1, ALDOC, GNG3, STEAP2, KCNAB1, STXBP1, GPM6A, FARSA, AMIGO1, ABCC8, DMXL2, PIK3CB, MPPED2, HSPA8, APC, LMO4, HCN1, PCLO,
ELOVL4, NELL1, NIPAL2, RAB40A, BRINP2, CDK14, SYT1, PRICKLE1, GLS, KCNQ5, RECQL5, NNAT, CA10, KCNS1, CPNE4, NSG2, OLFM3, MAP1B, B4GALT6, GAD2, NAP1L3, SULT4A1, CDK5R1, PKIA, ATP8A2,
CDH18, HBD, STRBP, OLFM1, NEFM, LARP1B, NSF, AMPH, LRFN5, KCNAB2, MAP2, SYN1, CADPS, UBE2G1, RORB, NEFL, CREG2, SORCS1, MYCBP2, ADAM23, PAK3, FARP1, NDRG4, VSNL1, CNTNAP2,
DPP6, GNB5, SLC17A7, ENSA, MAP2K1, GDAP1, MRAP2, SLC12A5, EPHA4, EIF5A2, SYT13, CDH13, HOMER1, FGF12, DNM1, SEZ6L, PTPRG, L1CAM, HPCA, STAU2, TRIM37, SNAP25, CPLX1, RGS4, AKT3,
RUNDC3A, OSBPL10, NAP1L5, TSPYL6, CNTN1, ADCY1, ELAVL2, SCN8A, PPP3CA, CACNG3, RAB40B, CACNA1I, LONRF2, SPRY4, CBLN4, ST6GALNAC5, PDZD4, SPTAN1, RIMS1, GALNT17, GRIA2, PNOC, SYN2, CELF4, MYT1L,
ADD2, NCALD, BTBD3, PHYHIP, UNC5D, CAP2, KCNV1, ARF3, MAP3K9, GPER1, RAB40C, ANO3, KCNMA1, NRGN, JCAD, NREP, HTR2A, ARHGEF9, RGS7, PCMT1, KIAA0513, RPL27A, KALRN, RIMS2, MYO1B
